# resistance to chemicals: decreased (cryptolepine)

Organism: Saccharomyces cerevisiae S288C
Source: Saccharomyces Genome Database phenotype annotations

Genes whose perturbation gives this phenotype (13):
- ACS2 (acetate--CoA ligase ACS2): null, heterozygous diploid, systematic mutation set PMID:24360837
- CDC12 (septin CDC12): null, heterozygous diploid, systematic mutation set PMID:24360837
- DNL4 (DNA ligase (ATP) DNL4): null, heterozygous diploid, systematic mutation set PMID:24360837
- DSF2 (Dsf2p): null, heterozygous diploid, systematic mutation set PMID:24360837
- HST1 (histone deacetylase HST1): null, homozygous diploid, systematic mutation set PMID:24360837
- HTB1 (histone H2B): null, heterozygous diploid, systematic mutation set PMID:24360837
- MLO127 (Mlo127p): null, heterozygous diploid, systematic mutation set PMID:24360837
- NMD3 (ribosome-binding protein NMD3): null, heterozygous diploid, systematic mutation set PMID:24360837
- SAS4 (Sas4p): null, homozygous diploid, systematic mutation set PMID:24360837
- SGE1 (Sge1p): null, homozygous diploid, systematic mutation set PMID:24360837
- SPT16 (chromatin-remodeling protein SPT16): null, heterozygous diploid, systematic mutation set PMID:24360837
- SUM1 (Sum1p): null, heterozygous diploid, systematic mutation set PMID:24360837
- YOR072W (uncharacterized protein): null, homozygous diploid, systematic mutation set PMID:24360837

Parent terms: is a resistance to chemicals: decreased
